Organism: Saccharomyces cerevisiae
Source: TFLink, small-scale evidence

Targets (4):
- CTA1 (catalase A): quantitative reverse transcription pcr [Yeastract]; PMID 23088601, 24170807
- POT1 (acetyl-CoA C-acyltransferase): quantitative reverse transcription pcr [Yeastract]; PMID 23088601, 24170807
- POX1 (acyl-CoA oxidase): quantitative reverse transcription pcr [Yeastract]; PMID 23088601, 24170807
- PTK1 (putative serine/threonine protein kinase PTK1): quantitative reverse transcription pcr [Yeastract]; PMID 23088601, 24170807

Transcription factor: OAF3 (Oaf3p)
